Organism: Homo sapiens
Source: miEAA, miRTarBase mature

microRNAs (48):
hsa-miR-106a-5p hsa-miR-106b-5p hsa-miR-1224-3p hsa-miR-1295b-3p hsa-miR-150-5p hsa-miR-17-5p hsa-miR-186-3p hsa-miR-1976 hsa-miR-20a-5p hsa-miR-20b-5p hsa-miR-2114-3p hsa-miR-302a-3p hsa-miR-302b-3p hsa-miR-302c-3p hsa-miR-302d-3p hsa-miR-302e hsa-miR-3186-5p hsa-miR-335-5p hsa-miR-372-3p hsa-miR-373-3p hsa-miR-378a-5p hsa-miR-4690-5p hsa-miR-4698 hsa-miR-4731-5p hsa-miR-5089-5p
hsa-miR-512-3p hsa-miR-516a-5p hsa-miR-519d-3p hsa-miR-520a-3p hsa-miR-520b-3p hsa-miR-520c-3p hsa-miR-520d-3p hsa-miR-520e-3p hsa-miR-520g-3p hsa-miR-520h hsa-miR-526b-3p hsa-miR-5589-5p hsa-miR-6165 hsa-miR-619-5p hsa-miR-640 hsa-miR-6506-5p hsa-miR-6510-5p hsa-miR-6778-3p hsa-miR-6790-3p hsa-miR-6807-5p hsa-miR-6821-3p hsa-miR-6823-3p hsa-miR-93-5p

microRNA set: CCDC30
